Organism: Homo sapiens
Source: Enrichr library Rare Diseases AutoRIF Gene Lists
Set type: genes associated with a disease
Resource: https://amp.pharm.mssm.edu/geneshot/

Genes (26):
ADRB2, AGRN, CA2, CASP3, CASP7, CAV1, CDK5, CHAT, CHRNA1, CHRNB1, CHRND, CHRNE, CHRNG, COLQ, DAP, DOK7, GFPT1, GMPPB, HDAC5, LRP4, MUSK, NAV1, PLEC, PTS, RAPSN,
SCN4A

Set: Myasthenic syndrome congenital slow-channel
